# SP5 (Sp5 transcription factor) (part 3 of 8)

Organism: Homo sapiens
Source: GTRD 20.06
Method: at least one ChIP-seq meta-cluster of the factor in the promoter, -1000 to +100 bp from the transcription start site

Bound genes, continued:
ENSG00000226580, ENSG00000226641, ENSG00000226668, ENSG00000226747, ENSG00000226756, ENSG00000226779, ENSG00000226803, ENSG00000226804, ENSG00000226819, ENSG00000226822, ENSG00000226825, ENSG00000226853, ENSG00000226856, ENSG00000226864, ENSG00000226886, ENSG00000226900, ENSG00000226912, ENSG00000226938, ENSG00000226942, ENSG00000226944, ENSG00000226954, ENSG00000226964, ENSG00000226987, ENSG00000227036, ENSG00000227038,
ENSG00000227068, ENSG00000227080, ENSG00000227110, ENSG00000227141, ENSG00000227175, ENSG00000227195, ENSG00000227236, ENSG00000227245, ENSG00000227262, ENSG00000227295, ENSG00000227304, ENSG00000227438, ENSG00000227482, ENSG00000227492, ENSG00000227508, ENSG00000227513, ENSG00000227540, ENSG00000227543, ENSG00000227589, ENSG00000227634, ENSG00000227644, ENSG00000227671, ENSG00000227702, ENSG00000227755, ENSG00000227775,
ENSG00000227790, ENSG00000227799, ENSG00000227834, ENSG00000227838, ENSG00000227857, ENSG00000227864, ENSG00000227919, ENSG00000227945, ENSG00000227946, ENSG00000227959, ENSG00000228015, ENSG00000228043, ENSG00000228065, ENSG00000228135, ENSG00000228144, ENSG00000228146, ENSG00000228175, ENSG00000228181, ENSG00000228201, ENSG00000228242, ENSG00000228265, ENSG00000228274, ENSG00000228275, ENSG00000228288, ENSG00000228292,
ENSG00000228293, ENSG00000228318, ENSG00000228323, ENSG00000228327, ENSG00000228350, ENSG00000228393, ENSG00000228398, ENSG00000228404, ENSG00000228432, ENSG00000228453, ENSG00000228481, ENSG00000228485, ENSG00000228612, ENSG00000228613, ENSG00000228616, ENSG00000228624, ENSG00000228667, ENSG00000228709, ENSG00000228721, ENSG00000228737, ENSG00000228782, ENSG00000228791, ENSG00000228801, ENSG00000228816, ENSG00000228839,
ENSG00000228897, ENSG00000228903, ENSG00000228917, ENSG00000228935, ENSG00000228956, ENSG00000228962, ENSG00000229106, ENSG00000229143, ENSG00000229155, ENSG00000229167, ENSG00000229204, ENSG00000229211, ENSG00000229249, ENSG00000229259, ENSG00000229291, ENSG00000229365, ENSG00000229386, ENSG00000229388, ENSG00000229390, ENSG00000229399, ENSG00000229407, ENSG00000229497, ENSG00000229498, ENSG00000229520, ENSG00000229539,
ENSG00000229582, ENSG00000229590, ENSG00000229671, ENSG00000229715, ENSG00000229754, ENSG00000229766, ENSG00000229776, ENSG00000229820, ENSG00000229862, ENSG00000229931, ENSG00000229947, ENSG00000229970, ENSG00000229992, ENSG00000230021, ENSG00000230026, ENSG00000230084, ENSG00000230091, ENSG00000230098, ENSG00000230124, ENSG00000230146, ENSG00000230185, ENSG00000230201, ENSG00000230212, ENSG00000230273, ENSG00000230289,
ENSG00000230290, ENSG00000230294, ENSG00000230310, ENSG00000230373, ENSG00000230415, ENSG00000230427, ENSG00000230428, ENSG00000230438, ENSG00000230526, ENSG00000230530, ENSG00000230555, ENSG00000230558, ENSG00000230618, ENSG00000230641, ENSG00000230658, ENSG00000230665, ENSG00000230695, ENSG00000230866, ENSG00000230910, ENSG00000230914, ENSG00000230946, ENSG00000230952, ENSG00000230955, ENSG00000231082, ENSG00000231086,
ENSG00000231102, ENSG00000231113, ENSG00000231120, ENSG00000231160, ENSG00000231170, ENSG00000231188, ENSG00000231292, ENSG00000231294, ENSG00000231304, ENSG00000231395, ENSG00000231441, ENSG00000231468, ENSG00000231470, ENSG00000231513, ENSG00000231561, ENSG00000231566, ENSG00000231584, ENSG00000231585, ENSG00000231764, ENSG00000231770, ENSG00000231793, ENSG00000231799, ENSG00000231802, ENSG00000231808, ENSG00000231827,
ENSG00000231840, ENSG00000231856, ENSG00000231881, ENSG00000231909, ENSG00000231916, ENSG00000231920, ENSG00000231991, ENSG00000232022, ENSG00000232044, ENSG00000232046, ENSG00000232050, ENSG00000232057, ENSG00000232065, ENSG00000232098, ENSG00000232104, ENSG00000232121, ENSG00000232200, ENSG00000232296, ENSG00000232298, ENSG00000232334, ENSG00000232352, ENSG00000232354, ENSG00000232380, ENSG00000232406, ENSG00000232412,
ENSG00000232445, ENSG00000232504, ENSG00000232518, ENSG00000232599, ENSG00000232675, ENSG00000232788, ENSG00000232789, ENSG00000232855, ENSG00000232857, ENSG00000232874, ENSG00000232903, ENSG00000232912, ENSG00000233008, ENSG00000233038, ENSG00000233058, ENSG00000233073, ENSG00000233098, ENSG00000233203, ENSG00000233225, ENSG00000233246, ENSG00000233270, ENSG00000233272, ENSG00000233396, ENSG00000233483, ENSG00000233491,
ENSG00000233509, ENSG00000233529, ENSG00000233547, ENSG00000233609, ENSG00000233639, ENSG00000233723, ENSG00000233766, ENSG00000233780, ENSG00000233792, ENSG00000233797, ENSG00000233806, ENSG00000233825, ENSG00000233851, ENSG00000233859, ENSG00000233871, ENSG00000233877, ENSG00000233891, ENSG00000233915, ENSG00000233937, ENSG00000233998, ENSG00000234017, ENSG00000234020, ENSG00000234062, ENSG00000234076, ENSG00000234091,
ENSG00000234159, ENSG00000234174, ENSG00000234177, ENSG00000234233, ENSG00000234261, ENSG00000234268, ENSG00000234323, ENSG00000234336, ENSG00000234350, ENSG00000234379, ENSG00000234494, ENSG00000234509, ENSG00000234535, ENSG00000234556, ENSG00000234569, ENSG00000234571, ENSG00000234620, ENSG00000234663, ENSG00000234678, ENSG00000234688, ENSG00000234690, ENSG00000234695, ENSG00000234699, ENSG00000234709, ENSG00000234775,
ENSG00000234782, ENSG00000234800, ENSG00000234832, ENSG00000234928, ENSG00000235010, ENSG00000235013, ENSG00000235021, ENSG00000235032, ENSG00000235035, ENSG00000235042, ENSG00000235058, ENSG00000235079, ENSG00000235108, ENSG00000235121, ENSG00000235151, ENSG00000235159, ENSG00000235214, ENSG00000235278, ENSG00000235280, ENSG00000235282, ENSG00000235303, ENSG00000235316, ENSG00000235319, ENSG00000235333, ENSG00000235354,
ENSG00000235361, ENSG00000235432, ENSG00000235438, ENSG00000235501, ENSG00000235510, ENSG00000235636, ENSG00000235645, ENSG00000235701, ENSG00000235790, ENSG00000235910, ENSG00000235924, ENSG00000235944, ENSG00000235988, ENSG00000235993, ENSG00000235994, ENSG00000235997, ENSG00000236008, ENSG00000236017, ENSG00000236021, ENSG00000236090, ENSG00000236123, ENSG00000236153, ENSG00000236168, ENSG00000236200, ENSG00000236216,
ENSG00000236269, ENSG00000236307, ENSG00000236382, ENSG00000236388, ENSG00000236437, ENSG00000236514, ENSG00000236519, ENSG00000236555, ENSG00000236591, ENSG00000236617, ENSG00000236643, ENSG00000236658, ENSG00000236677, ENSG00000236751, ENSG00000236790, ENSG00000236862, ENSG00000236894, ENSG00000236908, ENSG00000236939, ENSG00000237004, ENSG00000237021, ENSG00000237026, ENSG00000237054, ENSG00000237126, ENSG00000237276,
ENSG00000237279, ENSG00000237294, ENSG00000237298, ENSG00000237301, ENSG00000237352, ENSG00000237379, ENSG00000237380, ENSG00000237398, ENSG00000237419, ENSG00000237436, ENSG00000237601, ENSG00000237668, ENSG00000237728, ENSG00000237746, ENSG00000237753, ENSG00000237833, ENSG00000237854, ENSG00000237879, ENSG00000237888, ENSG00000237945, ENSG00000237980, ENSG00000237987, ENSG00000238022, ENSG00000238045, ENSG00000238058,
ENSG00000238123, ENSG00000238132, ENSG00000238150, ENSG00000238164, ENSG00000238166, ENSG00000238199, ENSG00000238221, ENSG00000238259, ENSG00000238266, ENSG00000238279, ENSG00000238286, ENSG00000238287, ENSG00000238290, ENSG00000238755, ENSG00000239281, ENSG00000239345, ENSG00000239408, ENSG00000239445, ENSG00000239500, ENSG00000239517, ENSG00000239523, ENSG00000239552, ENSG00000239556, ENSG00000239569, ENSG00000239614,
ENSG00000239641, ENSG00000239736, ENSG00000239809, ENSG00000239881, ENSG00000239899, ENSG00000239969, ENSG00000239985, ENSG00000240006, ENSG00000240050, ENSG00000240063, ENSG00000240216, ENSG00000240429, ENSG00000240759, ENSG00000240790, ENSG00000240875, ENSG00000240995, ENSG00000241098, ENSG00000241146, ENSG00000241162, ENSG00000241456, ENSG00000241556, ENSG00000241621, ENSG00000241889, ENSG00000241990, ENSG00000242073,
ENSG00000242136, ENSG00000242142, ENSG00000242147, ENSG00000242162, ENSG00000242198, ENSG00000242242, ENSG00000242267, ENSG00000242337, ENSG00000242387, ENSG00000242444, ENSG00000242507, ENSG00000242640, ENSG00000242686, ENSG00000242736, ENSG00000242759, ENSG00000242771, ENSG00000242797, ENSG00000243022, ENSG00000243024, ENSG00000243289, ENSG00000243403, ENSG00000243479, ENSG00000243491, ENSG00000243583, ENSG00000243674,
ENSG00000243766, ENSG00000243810, ENSG00000243832, ENSG00000243993, ENSG00000244009, ENSG00000244036, ENSG00000244167, ENSG00000244239, ENSG00000244255, ENSG00000244300, ENSG00000244310, ENSG00000244479, ENSG00000244513, ENSG00000244560, ENSG00000244571, ENSG00000244573, ENSG00000244619, ENSG00000244627, ENSG00000244649, ENSG00000244879, ENSG00000245059, ENSG00000245112, ENSG00000245156, ENSG00000245261, ENSG00000245281,
ENSG00000245322, ENSG00000245330, ENSG00000245385, ENSG00000245468, ENSG00000245526, ENSG00000245552, ENSG00000245694, ENSG00000245750, ENSG00000245768, ENSG00000245904, ENSG00000245910, ENSG00000245958, ENSG00000246095, ENSG00000246100, ENSG00000246203, ENSG00000246263, ENSG00000246323, ENSG00000246334, ENSG00000246560, ENSG00000246596, ENSG00000246851, ENSG00000246877, ENSG00000246889, ENSG00000246982, ENSG00000247049,
ENSG00000247199, ENSG00000247317, ENSG00000247324, ENSG00000247699, ENSG00000247735, ENSG00000247844, ENSG00000248015, ENSG00000248019, ENSG00000248101, ENSG00000248121, ENSG00000248128, ENSG00000248161, ENSG00000248216, ENSG00000248222, ENSG00000248227, ENSG00000248235, ENSG00000248278, ENSG00000248295, ENSG00000248351, ENSG00000248365, ENSG00000248397, ENSG00000248461, ENSG00000248503, ENSG00000248511, ENSG00000248552,
ENSG00000248587, ENSG00000248668, ENSG00000248717, ENSG00000248761, ENSG00000248772, ENSG00000248821, ENSG00000248924, ENSG00000248925, ENSG00000248996, ENSG00000249068, ENSG00000249069, ENSG00000249085, ENSG00000249112, ENSG00000249116, ENSG00000249141, ENSG00000249209, ENSG00000249240, ENSG00000249262, ENSG00000249270, ENSG00000249287, ENSG00000249307, ENSG00000249319, ENSG00000249330, ENSG00000249333, ENSG00000249357,
ENSG00000249378, ENSG00000249421, ENSG00000249489, ENSG00000249494, ENSG00000249522, ENSG00000249540, ENSG00000249572, ENSG00000249590, ENSG00000249593, ENSG00000249599, ENSG00000249649, ENSG00000249650, ENSG00000249669, ENSG00000249673, ENSG00000249679, ENSG00000249740, ENSG00000249743, ENSG00000249776, ENSG00000249846, ENSG00000249898, ENSG00000249967, ENSG00000249986, ENSG00000249996, ENSG00000250017, ENSG00000250027,
ENSG00000250031, ENSG00000250061, ENSG00000250103, ENSG00000250114, ENSG00000250222, ENSG00000250244, ENSG00000250256, ENSG00000250264, ENSG00000250271, ENSG00000250282, ENSG00000250299, ENSG00000250309, ENSG00000250322, ENSG00000250343, ENSG00000250344, ENSG00000250362, ENSG00000250409, ENSG00000250411, ENSG00000250417, ENSG00000250519, ENSG00000250529, ENSG00000250538, ENSG00000250564, ENSG00000250600, ENSG00000250613,
ENSG00000250622, ENSG00000250644, ENSG00000250654, ENSG00000250655, ENSG00000250666, ENSG00000250677, ENSG00000250678, ENSG00000250749, ENSG00000250762, ENSG00000250770, ENSG00000250771, ENSG00000250900, ENSG00000250938, ENSG00000250939, ENSG00000250971, ENSG00000250972, ENSG00000250979, ENSG00000250986, ENSG00000251015, ENSG00000251026, ENSG00000251131, ENSG00000251151, ENSG00000251161, ENSG00000251298, ENSG00000251322,
ENSG00000251357, ENSG00000251396, ENSG00000251405, ENSG00000251427, ENSG00000251461, ENSG00000251508, ENSG00000251526, ENSG00000251535, ENSG00000251537, ENSG00000251583, ENSG00000251604, ENSG00000251608, ENSG00000251670, ENSG00000251675, ENSG00000251680, ENSG00000252192, ENSG00000252211, ENSG00000252337, ENSG00000253111, ENSG00000253120, ENSG00000253125, ENSG00000253126, ENSG00000253133, ENSG00000253172, ENSG00000253196,
ENSG00000253227, ENSG00000253234, ENSG00000253242, ENSG00000253266, ENSG00000253271, ENSG00000253320, ENSG00000253330, ENSG00000253341, ENSG00000253379, ENSG00000253390, ENSG00000253395, ENSG00000253410, ENSG00000253428, ENSG00000253477, ENSG00000253480, ENSG00000253481, ENSG00000253520, ENSG00000253535, ENSG00000253549, ENSG00000253552, ENSG00000253582, ENSG00000253603, ENSG00000253617, ENSG00000253618, ENSG00000253653,
ENSG00000253666, ENSG00000253669, ENSG00000253695, ENSG00000253720, ENSG00000253771, ENSG00000253784, ENSG00000253817, ENSG00000253852, ENSG00000253882, ENSG00000253893, ENSG00000253899, ENSG00000253913, ENSG00000253917, ENSG00000253919, ENSG00000253954, ENSG00000253959, ENSG00000254014, ENSG00000254027, ENSG00000254042, ENSG00000254054, ENSG00000254233, ENSG00000254262, ENSG00000254271, ENSG00000254308, ENSG00000254331,
ENSG00000254333, ENSG00000254348, ENSG00000254363, ENSG00000254388, ENSG00000254453, ENSG00000254465, ENSG00000254483, ENSG00000254489, ENSG00000254502, ENSG00000254553, ENSG00000254554, ENSG00000254591, ENSG00000254596, ENSG00000254633, ENSG00000254635, ENSG00000254670, ENSG00000254678, ENSG00000254702, ENSG00000254732, ENSG00000254762, ENSG00000254779, ENSG00000254791, ENSG00000254811, ENSG00000254854, ENSG00000254860,
ENSG00000254871, ENSG00000254884, ENSG00000254887, ENSG00000254892, ENSG00000254929, ENSG00000255027, ENSG00000255045, ENSG00000255050, ENSG00000255054, ENSG00000255085, ENSG00000255093, ENSG00000255121, ENSG00000255139, ENSG00000255144, ENSG00000255145, ENSG00000255147, ENSG00000255159, ENSG00000255163, ENSG00000255182, ENSG00000255198, ENSG00000255234, ENSG00000255236, ENSG00000255254, ENSG00000255267, ENSG00000255292,
ENSG00000255330, ENSG00000255339, ENSG00000255390, ENSG00000255432, ENSG00000255439, ENSG00000255507, ENSG00000255508, ENSG00000255513, ENSG00000255517, ENSG00000255552, ENSG00000255568, ENSG00000255585, ENSG00000255595, ENSG00000255663, ENSG00000255666, ENSG00000255669, ENSG00000255672, ENSG00000255700, ENSG00000255763, ENSG00000255786, ENSG00000255790, ENSG00000255835, ENSG00000255864, ENSG00000255872, ENSG00000255916,
ENSG00000255921, ENSG00000255966, ENSG00000255992, ENSG00000256007, ENSG00000256028, ENSG00000256030, ENSG00000256073, ENSG00000256077, ENSG00000256081, ENSG00000256098, ENSG00000256100, ENSG00000256206, ENSG00000256221, ENSG00000256248, ENSG00000256276, ENSG00000256282, ENSG00000256343, ENSG00000256350, ENSG00000256377, ENSG00000256407, ENSG00000256500, ENSG00000256514, ENSG00000256540, ENSG00000256566, ENSG00000256581,
ENSG00000256591, ENSG00000256594, ENSG00000256632, ENSG00000256633, ENSG00000256646, ENSG00000256717, ENSG00000256725, ENSG00000256742, ENSG00000256790, ENSG00000256825, ENSG00000256847, ENSG00000256861, ENSG00000256902, ENSG00000256925, ENSG00000256943, ENSG00000256950, ENSG00000256966, ENSG00000256969, ENSG00000257062, ENSG00000257126, ENSG00000257135, ENSG00000257191, ENSG00000257221, ENSG00000257237, ENSG00000257252,
ENSG00000257303, ENSG00000257327, ENSG00000257341, ENSG00000257355, ENSG00000257379, ENSG00000257433, ENSG00000257476, ENSG00000257488, ENSG00000257489, ENSG00000257512, ENSG00000257520, ENSG00000257582, ENSG00000257622, ENSG00000257680, ENSG00000257767, ENSG00000257800, ENSG00000257802, ENSG00000257808, ENSG00000257830, ENSG00000257839, ENSG00000257878, ENSG00000257885, ENSG00000257900, ENSG00000257906, ENSG00000257921,
ENSG00000257935, ENSG00000257954, ENSG00000257956, ENSG00000257966, ENSG00000257989, ENSG00000258017, ENSG00000258048, ENSG00000258072, ENSG00000258077, ENSG00000258086, ENSG00000258101, ENSG00000258130, ENSG00000258168, ENSG00000258179, ENSG00000258186, ENSG00000258256, ENSG00000258285, ENSG00000258311, ENSG00000258325, ENSG00000258332, ENSG00000258376, ENSG00000258380, ENSG00000258384, ENSG00000258402, ENSG00000258404,
ENSG00000258425, ENSG00000258446, ENSG00000258457, ENSG00000258465, ENSG00000258474, ENSG00000258485, ENSG00000258503, ENSG00000258504, ENSG00000258507, ENSG00000258527, ENSG00000258529, ENSG00000258531, ENSG00000258539, ENSG00000258544, ENSG00000258568, ENSG00000258569, ENSG00000258592, ENSG00000258595, ENSG00000258611, ENSG00000258633, ENSG00000258653, ENSG00000258655, ENSG00000258657, ENSG00000258665, ENSG00000258674,
ENSG00000258675, ENSG00000258677, ENSG00000258691, ENSG00000258704, ENSG00000258728, ENSG00000258748, ENSG00000258759, ENSG00000258769, ENSG00000258777, ENSG00000258790, ENSG00000258805, ENSG00000258813, ENSG00000258881, ENSG00000258924, ENSG00000258935, ENSG00000258955, ENSG00000258957, ENSG00000258982, ENSG00000259053, ENSG00000259054, ENSG00000259060, ENSG00000259066, ENSG00000259080, ENSG00000259088, ENSG00000259132,
ENSG00000259155, ENSG00000259164, ENSG00000259171, ENSG00000259192, ENSG00000259215, ENSG00000259235, ENSG00000259236, ENSG00000259251, ENSG00000259280, ENSG00000259316, ENSG00000259319, ENSG00000259322, ENSG00000259347, ENSG00000259349, ENSG00000259353, ENSG00000259354, ENSG00000259363, ENSG00000259374, ENSG00000259404, ENSG00000259405, ENSG00000259409, ENSG00000259424, ENSG00000259425, ENSG00000259433, ENSG00000259441,
ENSG00000259452, ENSG00000259467, ENSG00000259498, ENSG00000259522, ENSG00000259532, ENSG00000259572, ENSG00000259577, ENSG00000259579, ENSG00000259595, ENSG00000259609, ENSG00000259621, ENSG00000259635, ENSG00000259641, ENSG00000259655, ENSG00000259669, ENSG00000259677, ENSG00000259685, ENSG00000259687, ENSG00000259699, ENSG00000259700, ENSG00000259717, ENSG00000259734, ENSG00000259738, ENSG00000259753, ENSG00000259784,
ENSG00000259786, ENSG00000259788, ENSG00000259826, ENSG00000259827, ENSG00000259843, ENSG00000259910, ENSG00000259923, ENSG00000259943, ENSG00000259953, ENSG00000259984, ENSG00000260000, ENSG00000260007, ENSG00000260018, ENSG00000260031, ENSG00000260081, ENSG00000260093, ENSG00000260101, ENSG00000260123, ENSG00000260148, ENSG00000260156, ENSG00000260186, ENSG00000260213, ENSG00000260219, ENSG00000260233, ENSG00000260274,
ENSG00000260281, ENSG00000260282, ENSG00000260285, ENSG00000260328, ENSG00000260342, ENSG00000260352, ENSG00000260403, ENSG00000260430, ENSG00000260475, ENSG00000260493, ENSG00000260498, ENSG00000260519, ENSG00000260526, ENSG00000260537, ENSG00000260564, ENSG00000260565, ENSG00000260572, ENSG00000260608, ENSG00000260624, ENSG00000260657, ENSG00000260669, ENSG00000260702, ENSG00000260714, ENSG00000260729, ENSG00000260735,
ENSG00000260742, ENSG00000260774, ENSG00000260776, ENSG00000260778, ENSG00000260806, ENSG00000260848, ENSG00000260870, ENSG00000260874, ENSG00000260892, ENSG00000260899, ENSG00000260908, ENSG00000260909, ENSG00000260927, ENSG00000260932, ENSG00000260944, ENSG00000260992, ENSG00000261002, ENSG00000261029, ENSG00000261067, ENSG00000261071, ENSG00000261130, ENSG00000261147, ENSG00000261199, ENSG00000261202, ENSG00000261215,
ENSG00000261220, ENSG00000261242, ENSG00000261281, ENSG00000261303, ENSG00000261348, ENSG00000261416, ENSG00000261420, ENSG00000261423, ENSG00000261427, ENSG00000261431, ENSG00000261459, ENSG00000261471, ENSG00000261487, ENSG00000261514, ENSG00000261522, ENSG00000261553, ENSG00000261574, ENSG00000261575, ENSG00000261595, ENSG00000261637, ENSG00000261645, ENSG00000261717, ENSG00000261804, ENSG00000261832, ENSG00000261884,
ENSG00000261886, ENSG00000262001, ENSG00000262099, ENSG00000262304, ENSG00000262481, ENSG00000262495, ENSG00000262560, ENSG00000262583, ENSG00000262587, ENSG00000262633, ENSG00000262651, ENSG00000262660, ENSG00000262678, ENSG00000262681, ENSG00000262703, ENSG00000262772, ENSG00000262801, ENSG00000262855, ENSG00000262879, ENSG00000262880, ENSG00000263020, ENSG00000263063, ENSG00000263082, ENSG00000263212, ENSG00000263293,
ENSG00000263370, ENSG00000263405, ENSG00000263453, ENSG00000263585, ENSG00000263620, ENSG00000263627, ENSG00000263682, ENSG00000263709, ENSG00000263788, ENSG00000263809, ENSG00000263870, ENSG00000263873, ENSG00000263884, ENSG00000263917, ENSG00000263934, ENSG00000264070, ENSG00000264148, ENSG00000264187, ENSG00000264216, ENSG00000264289, ENSG00000264300, ENSG00000264345, ENSG00000264443, ENSG00000264488, ENSG00000264527,
ENSG00000264538, ENSG00000264545, ENSG00000264589, ENSG00000264659, ENSG00000264668, ENSG00000264772, ENSG00000264813, ENSG00000264834, ENSG00000264860, ENSG00000264914, ENSG00000264920, ENSG00000265008, ENSG00000265028, ENSG00000265031, ENSG00000265136, ENSG00000265168, ENSG00000265179, ENSG00000265257, ENSG00000265313, ENSG00000265342, ENSG00000265401, ENSG00000265451, ENSG00000265460, ENSG00000265469, ENSG00000265758,
ENSG00000265799, ENSG00000265818, ENSG00000265916, ENSG00000265934, ENSG00000265982, ENSG00000266036, ENSG00000266048, ENSG00000266120, ENSG00000266149, ENSG00000266155, ENSG00000266184, ENSG00000266202, ENSG00000266441, ENSG00000266448, ENSG00000266473, ENSG00000266535, ENSG00000266575, ENSG00000266673, ENSG00000266707, ENSG00000266865, ENSG00000266885, ENSG00000266904, ENSG00000266913, ENSG00000266920, ENSG00000266929,
ENSG00000266950, ENSG00000266955, ENSG00000266959, ENSG00000266969, ENSG00000266989, ENSG00000266997, ENSG00000267001, ENSG00000267002, ENSG00000267059, ENSG00000267084, ENSG00000267099, ENSG00000267110, ENSG00000267120, ENSG00000267121, ENSG00000267140, ENSG00000267147, ENSG00000267154, ENSG00000267166, ENSG00000267173, ENSG00000267174, ENSG00000267179, ENSG00000267228, ENSG00000267261, ENSG00000267265, ENSG00000267278,
ENSG00000267280, ENSG00000267282, ENSG00000267299, ENSG00000267314, ENSG00000267321, ENSG00000267332, ENSG00000267334, ENSG00000267340, ENSG00000267352, ENSG00000267360, ENSG00000267375, ENSG00000267385, ENSG00000267395, ENSG00000267404, ENSG00000267409, ENSG00000267416, ENSG00000267417, ENSG00000267422, ENSG00000267426, ENSG00000267432, ENSG00000267436, ENSG00000267452, ENSG00000267475, ENSG00000267477, ENSG00000267506,
ENSG00000267518, ENSG00000267519, ENSG00000267530, ENSG00000267552, ENSG00000267581, ENSG00000267598, ENSG00000267629, ENSG00000267658, ENSG00000267737, ENSG00000267740, ENSG00000267750, ENSG00000267751, ENSG00000267760, ENSG00000267794, ENSG00000267827, ENSG00000267852, ENSG00000267858, ENSG00000267905, ENSG00000267952, ENSG00000268049, ENSG00000268061, ENSG00000268107, ENSG00000268133, ENSG00000268149, ENSG00000268157,
ENSG00000268163, ENSG00000268173, ENSG00000268186, ENSG00000268230, ENSG00000268266, ENSG00000268295, ENSG00000268336, ENSG00000268364, ENSG00000268400, ENSG00000268505, ENSG00000268510, ENSG00000268518, ENSG00000268581, ENSG00000268643, ENSG00000268742, ENSG00000268744, ENSG00000268750, ENSG00000268751, ENSG00000268790, ENSG00000268797, ENSG00000268858, ENSG00000268870, ENSG00000268889, ENSG00000268903, ENSG00000268942,
ENSG00000269019, ENSG00000269025, ENSG00000269037, ENSG00000269038, ENSG00000269054, ENSG00000269095, ENSG00000269107, ENSG00000269110, ENSG00000269139, ENSG00000269145, ENSG00000269172, ENSG00000269179, ENSG00000269303, ENSG00000269307, ENSG00000269388, ENSG00000269469, ENSG00000269476, ENSG00000269516, ENSG00000269533, ENSG00000269547, ENSG00000269590, ENSG00000269646, ENSG00000269737, ENSG00000269741, ENSG00000269749,
ENSG00000269755, ENSG00000269859, ENSG00000269921, ENSG00000269939, ENSG00000269954, ENSG00000269961, ENSG00000270090, ENSG00000270177, ENSG00000270249, ENSG00000270252, ENSG00000270257, ENSG00000270299, ENSG00000270316, ENSG00000270321, ENSG00000270330, ENSG00000270332, ENSG00000270344, ENSG00000270412, ENSG00000270419, ENSG00000270441, ENSG00000270504, ENSG00000270549, ENSG00000270562, ENSG00000270593, ENSG00000270604,
ENSG00000270605, ENSG00000270607, ENSG00000270673, ENSG00000270694, ENSG00000270726, ENSG00000270748, ENSG00000270761, ENSG00000270775, ENSG00000270780, ENSG00000270799, ENSG00000270842, ENSG00000270856, ENSG00000270876, ENSG00000270896, ENSG00000270977, ENSG00000270982, ENSG00000270989, ENSG00000271002, ENSG00000271040, ENSG00000271086, ENSG00000271099, ENSG00000271100, ENSG00000271119, ENSG00000271149, ENSG00000271192,
ENSG00000271196, ENSG00000271200, ENSG00000271216, ENSG00000271251, ENSG00000271335, ENSG00000271343, ENSG00000271361, ENSG00000271380, ENSG00000271426, ENSG00000271430, ENSG00000271443, ENSG00000271482, ENSG00000271483, ENSG00000271495, ENSG00000271538, ENSG00000271576, ENSG00000271581, ENSG00000271664, ENSG00000271707, ENSG00000271714, ENSG00000271727, ENSG00000271741, ENSG00000271784, ENSG00000271853, ENSG00000271855,
ENSG00000271880, ENSG00000271888, ENSG00000271889, ENSG00000271938, ENSG00000271949, ENSG00000271959, ENSG00000271991, ENSG00000272057, ENSG00000272068, ENSG00000272078, ENSG00000272081, ENSG00000272104, ENSG00000272139, ENSG00000272146, ENSG00000272162, ENSG00000272170, ENSG00000272172, ENSG00000272192, ENSG00000272195, ENSG00000272205, ENSG00000272269, ENSG00000272273, ENSG00000272277, ENSG00000272410, ENSG00000272438,
ENSG00000272502, ENSG00000272523, ENSG00000272524, ENSG00000272525, ENSG00000272556, ENSG00000272562, ENSG00000272617, ENSG00000272645, ENSG00000272647, ENSG00000272657, ENSG00000272661, ENSG00000272662, ENSG00000272663, ENSG00000272677, ENSG00000272679, ENSG00000272693, ENSG00000272710, ENSG00000272721, ENSG00000272724, ENSG00000272741, ENSG00000272752, ENSG00000272762, ENSG00000272772, ENSG00000272801, ENSG00000272822,
ENSG00000272853, ENSG00000272869, ENSG00000272888, ENSG00000272894, ENSG00000272896, ENSG00000272897, ENSG00000272916, ENSG00000272921, ENSG00000272931, ENSG00000272933, ENSG00000272967, ENSG00000272969, ENSG00000272980, ENSG00000272994, ENSG00000273004, ENSG00000273015, ENSG00000273025, ENSG00000273046, ENSG00000273047, ENSG00000273049, ENSG00000273062, ENSG00000273066, ENSG00000273084, ENSG00000273106, ENSG00000273137,
ENSG00000273154, ENSG00000273155, ENSG00000273167, ENSG00000273171, ENSG00000273179, ENSG00000273184, ENSG00000273189, ENSG00000273217, ENSG00000273249, ENSG00000273259, ENSG00000273269, ENSG00000273270, ENSG00000273297, ENSG00000273299, ENSG00000273331, ENSG00000273340, ENSG00000273341, ENSG00000273345, ENSG00000273432, ENSG00000273433, ENSG00000273472, ENSG00000273537, ENSG00000273571, ENSG00000273596, ENSG00000273628,
ENSG00000273654, ENSG00000273677, ENSG00000273701, ENSG00000273724, ENSG00000273734, ENSG00000273767, ENSG00000273784, ENSG00000273961, ENSG00000273998, ENSG00000274086, ENSG00000274114, ENSG00000274259, ENSG00000274269, ENSG00000274321, ENSG00000274322, ENSG00000274326, ENSG00000274396, ENSG00000274430, ENSG00000274547, ENSG00000274551, ENSG00000274605, ENSG00000274664, ENSG00000274717, ENSG00000274760, ENSG00000274775,
ENSG00000274798, ENSG00000274864, ENSG00000274874, ENSG00000274915, ENSG00000274922, ENSG00000274934, ENSG00000274977, ENSG00000275017, ENSG00000275038, ENSG00000275069, ENSG00000275131, ENSG00000275157, ENSG00000275161, ENSG00000275198, ENSG00000275234, ENSG00000275294, ENSG00000275395, ENSG00000275406, ENSG00000275437, ENSG00000275559, ENSG00000275589, ENSG00000275613, ENSG00000275630, ENSG00000275634, ENSG00000275645,
ENSG00000275646, ENSG00000275673, ENSG00000275674, ENSG00000275693, ENSG00000275725, ENSG00000275834, ENSG00000275839, ENSG00000275871, ENSG00000275929, ENSG00000275944, ENSG00000275948, ENSG00000275997, ENSG00000276048, ENSG00000276067, ENSG00000276087, ENSG00000276089, ENSG00000276189, ENSG00000276362, ENSG00000276386, ENSG00000276470, ENSG00000276528, ENSG00000276538, ENSG00000276570, ENSG00000276678, ENSG00000276771
